# regulation of arp2/3 complex-mediated actin nucleation

Organism: Homo sapiens
Source: Harmonizome dataset GO Biological Process Annotations
Set type: biological process
Association: gene-biological process associations from curated gene annotations
Measurement: association by literature curation

Any process that modulates the frequency, rate or extent of actin nucleation mediated by the Arp2/3 complex and interacting proteins. (Gene Ontology, GO_0034315)

Genes (15):
- WAS (WASP actin nucleation promoting factor)
- CORO1B (coronin 1B)
- GMFG (glia maturation factor gamma)
- NCKAP1 (NCK associated protein 1)
- ARFIP2 (ARF interacting protein 2)
- AP1AR (adaptor related protein complex 1 associated regulatory protein)
- BRK1 (BRICK1 subunit of SCAR/WAVE actin nucleating complex)
- ARFIP1 (ARF interacting protein 1)
- ARF1 (ARF GTPase 1)
- WASL (WASP like actin nucleation promoting factor)
- WASF1 (WASP family member 1)
- GMFB (glia maturation factor beta)
- ABI2 (abl interactor 2)
- PICK1 (protein interacting with PRKCA 1)
- CYFIP1 (cytoplasmic FMR1 interacting protein 1)

Link: http://amigo.geneontology.org/amigo/term/GO:0034315
